Gene list: Downstream Signaling Of Activated FGFR2 R-HSA-5654696
Species: Homo sapiens
Database: Enrichr library Reactome 2022
Set type: genes taking part in a curated pathway
Resource: https://reactome.org/download-data

Genes (29):
FGF1, FGF10, FGF13, FGF16, FGF17, FGF18, FGF20, FGF22, FGF23, FGF3, FGF4, FGF5, FGF6, FGF7, FGF8, FGF9, FGFR2, FRS2, FRS3, GRB2, HRAS, NRAS, PIGU, PIK3CA, PIK3R1,
PLCG1, PTPN11, SHC1, SOS1
